Organism: Homo sapiens
Source: Human Phenotype Ontology gene annotations

Genes with this phenotype in their diseases (2):
- LMNA (lamin A/C): Autosomal semi-dominant severe lipodystrophic laminopathy (ORPHA:280365, frequent); mandibuloacral dysplasia with type A lipodystrophy (OMIM:248370); familial partial lipodystrophy, Dunnigan type (OMIM:151660, 1/1)
- NOTCH3 (notch receptor 3): familial partial lipodystrophy type 1 (OMIM:608600)

Phenotype: Increased facial adipose tissue
An increased amount of subcutaneous fat tissue in the face.
Identifier: HP:0000287
Synonyms: Increased amount of facial adipose tissue; Increased amount of facial fat; Increased volume of facial adipose tissue
Parent terms: is a Abnormality of facial adipose tissue
